pineal day
Homo sapiens, Enrichr library Human Gene Atlas

Set type: genes expressed above or below average in a tissue or tissue sample
Resource: http://biogps.org/downloads/

Genes (692):
NALCN, OSBP, ZNF91, NFE2L1, NOL3, CSNK1E, EPM2AIP1, ADGRL1, COG6, LHX3, SIRPB1, RAB3GAP1, COPS7A, DOP1A, SEMA6A, GABRG2, SLC35A5, PPFIA4, PPIP5K1, SLC2A11, ATP6V1H, MGC12488, RANBP6, SLC5A7, TPH1,
ENOX2, PLA2G6, CEP164, PIGH, ODR4, TANC1, AUH, LOC283874, HR, NPEPPS, DDB1, CREM, VWA5A, FAM161A, TPM1, LENG8, CDHR1, IFT43, SLC4A2, AMOTL2, ZDHHC5, SPOCD1, PPFIA3, DNAJB2, C2CD5,
MID1, ROBO2, GPC6, PREPL, MED12, KCNH6, KIAA0485, P4HTM, CELF6, ANO2, ZNF688, ABCC8, MINDY2, FHOD3, FAM168A, EIF4E, KCTD17, DMPK, DTX4, DIDO1, CELF3, PDE4D, ZNF326, ANKRD36B, PLAAT1,
RGS11, ADRB1, NRG1, MRPS30, HERC3, KLHL27, COQ10B, CDC42BPA, LOC157627, ZNF462, ABCG4, NEURL1, SEC14L5, CAND1, KPNB1, ABCA7, SH2D2A, CIART, OGA, PIGN, LACTB2, ACLY, DNAJB5, ROM1, CDH8,
TRAPPC9, PODXL2, NR2C1, LMBR1L, NEFH, MTRR, RCVRN, DCTN4, SYNJ1, TULP4, GSG1, ERP44, SLC35G2, PIGF, PURA, CLASP2, ACVR1, MXRA7, ZNF280D, RUFY3, NBR1, ATRX, OAZ2, AQP3, HOOK1,
PEX19, GLCE, PRPF8, STX3, SCG3, DDC, LOC130940, TUBA4A, RAPGEF3, SEMA6D, SYT4, DYNC2LI1, PEX6, GET1, PLCD4, ROGDI, VPS45, LDB3, TM2D1, LRRFIP2, TMEM25, NTNG2, DUSP8, HERC6, GNGT2,
TPD52, SPON1, FAM234B, LOC129285, ZNF423, TRMT1L, CTBP2, CDS2, DDIT4L, LOC440434, SEC23B, TF, SOWAHA, GRM6, PCLO, WASF3, REEP2, ARL6IP1, FAM169A, FLJ20761, ACTR6, GDPD5, ATP1B2, ACAP3, PRRC2B,
SPOCK1, NTM, FLJ90086, GRB10, RAB3GAP2, PSMC2, CHN2, LRP8, TAFA3, GDF10, ATP6V1A, TMEM94, DCUN1D4, CUL3, ARL3, THBS4, BCL2L13, LOC144097, PFKM, APBB3, ZNF529, BRPF3, UNC13B, SHROOM2, RIMBP2,
ENOX1, SKP1, KIFBP, SPAG16, STX12, MAP2, ABHD6, PPFIA2, OS9, BTBD8, SMG6, AKAP9, TOB2, DZIP3, BBS4, ZMYM2, LAPTM4B, CACNB2, TAX1BP1, ZNF573, TULP1, RUNDC3A, HMCES, ZNF248, EFR3A,
TIGAR, PDE6D, FGF12, POGZ, SCAPER, ZFAT, PCNX4, LRTM1, KCNIP2, R3HDM2, ZBED8L, PRR16, SEZ6L2, RNF150, UFSP2, PSME4, ENO2, COQ10A, SALL1, H2BC21, IMPG2, GNB5, CADPS2, MARK1, PATJ,
ATP6V0E2, BRD3OS, UCKL1, SLC27A6, CDIP1, RXRG, LRRN2, DNAJC19, MAP4, MAP3K13, TMEM231, ENSA, COL16A1, MIA3, LSAMP, PLA2G4C, PLEKHA3, CCDC177, NTRK1, CRABP2, GIPC1, GGPS1, C6orf136, SPINK4, KATNIP,
FAM3A, FZD3, NTF3, PDHA1, RHBDL3, LONRF1, ZBTB4, SCARB2, MPP2, NF1, ADCY2, PARM1, PRDM4, DNAJB4, LIG4, IGSF21, LRRTM2, NECAP1, FBXO28, MAP9, ANKMY2, MAP1LC3A, GRINA, PDCD6, ABHD14A,
PODXL, PLCL1, GABARAPL2, CASD1, SOCS5, WDTC1, RAB11FIP3, SLITRK6, NEUROG1, ELOA, LOC93622, GTF2E1, AP3S2, SFXN3, ASB13, OGDHL, AMPD2, CACNA1G, EOGT, PRRC2A, TMEM120B, SALL2, MREG, AHI1, APOO,
CDH10, B3GAT3, DCAF10, SLC16A1, OLFM2, MATN2, SERGEF, ARL1, ST18, ARIH2, SUPT7L, CREBL2, TENM2, IQSEC1, MAP3K5, SERPINI1, ISL2, LMOD1, PTPRN, PCDHAC2, TTLL1, USP22, ZMAT1, SENP5, RNF103,
BRD7, GNAT2, SCG5, KCTD7, SGIP1, BCO1, DRD4, XPO4, SLC8A1, MCF2, RNF20, MCC, FRMPD1, RBM8A, CC2D1A, FPGT, BBIP1, TFCP2, PHAX, ICMT, ETV3, FMN2, RHBDD2, MPI, FAM222A,
MGC2889, ASMT, ARHGEF11, LARP4, ANAPC13, TECPR2, MATCAP2, MARK4, GNB3, KIF19, AAK1, CRELD1, AP3M2, DYNC2H1, RCHY1, CHD9, LOC283537, UBA6, FUNDC1, AGL, C1QL3, POL1_HUMAN, EIF4G3, SNU13, EPHA5,
HDAC6, CFAP298, PIAS3, ATP6V0A1, SYP, OGG1, WHRN, IFI44, ATP8B1, AANAT, ESRRG, NDRG3, MTUS2, TBC1D9, COX20, ACYP1, ZNF875, ABCD4, BMI1, ESR1, CLN6, LOC92249, PLXDC1, LZTS3, LRRC49,
SCAMP1, FNDC3A, SSTR2, AHDC1, ZNF204P, WSCD1, CALCB, ABCE1, SLC30A9, KLHL9, RYR1, GLCCI1, RAX2, ARHGAP5-AS1, BEX5, MAK, RALGAPA1, CDO1, MYO7A, PCBP4, FAAH, LOC619207, PELI2, NME1, DHDDS,
COL4A2, ELOVL2, DST, WDR35, ST6GALNAC5, CCDC82, HSD17B14, TERF2IP, OTX2, SYNE3, HSBP1, RABGEF1, SPATS2L, NEUROD4, MADD, SPTAN1, PDLIM7, TTC19, PTPRR, RYR3, FAM89A, CXXC4, AMBN, VAMP2, BIN1,
NAB1, UBL3, TUBGCP4, PNPLA3, TSPAN9, F8, FLJ42627, FAM149A, PPP1R9A, UBA3, AP2A2, DLG4, RETREG1, VEZF1, TVP23B, ELMOD1, IDI2-AS1, FAM219B, WLS, MEIS3P1, KCNB1, CAMSAP2, NOL4, ARL4D, SLC45A4,
ZNF75D, ST3GAL5, GPRASP3, ENOSF1, PRPH2, GRIPAP1, ANKRD36, CCPG1, ZDHHC21, CADM1, NHLRC2, ERMARD, NOAZFP, KCNMA1, LRP2BP, ACHE, CACNA1F, DDIT3, PDE6H, MTMR9, IFT38, PAAF1, HACE1, GRP, PTPN13,
SAP30L-AS1, SUSD4, KIF1B, NAB2, MAP7, IDE, PLEKHN1, CLCN3, TSPAN3, STRIP2, SLC16A6, INTU, CCDC91, TPD52L1, PIGK, SUPT6H, ATP1A3, TMEM35A, ISOC1, SRRM4, CNGB1, WNT16, N4BP2L2, PRKAR2B, ZNF585A,
DCAF8, PPP2R2B, PPP1R3E, MGC31957, ZMYM4, DPYSL4, FBXO3, KIF1A, PYROXD1, SMAD3, NR2C2, SLITRK2, FXR1, SLC46A3, DKFZP547I224, CAMKMT, COL6A1, CXADR, MED13, CPLX4, FAM20B, PLCE1, ITGB1BP2, NOS1AP, SELENOK,
TP53BP2, PADI2, CNGB3, TPST1, SPAG9, MBTPS1, PAGR1, CRX, GNGT1, NFAT5, CSRNP3, USH2A, HIGD1A, CKB, GPC5, GOLGA2P10, IL15, ST13, LOC390595, ZSCAN1, PAXBP1, GUCA1A, RTBDN, PTP4A1, SLC5A3,
DACH1, CAMKK1, BCAR1, LRRC39, GNL1, BAG1, KLHDC8A, H1-8, PPM1E, KLHL7, BMPR2, ZNF638, GBA2, TOMM70, ASTN2, MTUS1, RPS6KL1, RCN2, UBXN7, ZNF540, CACNA1D, CRNKL1, ELOVL4, MIB1, SLC35F2,
PDE2A, RAB28, RABL3, CIAO1, URB1, PPP1R1C, CNTN1, ATAD1, ERBB4, PLCH2, ZFYVE27, CBR4, PHLPP1, ZNF83, MPDZ, COL4A3, MYO6, EZH1, LOC201164, STPG1, MDGA1, PHTF1, SHF, GSS, ZFTRAF1,
ANKRD17, USP9Y, CHRNA3, ARB2A, DUSP26, RBP3, RNF170, ZNF24, C6orf141, ARHGAP5, HSDL2, C1orf122, HDAC8, HSPA4, POLR1HASP, CAMSAP1, BEX1, SLC17A7, ERO1A, TMEM234, ST8SIA1, GADD45G, BBX, PCSK2, TNRC6A,
APLP2, PCBP3, TMEM38B, CABP1, CLCN4, ZNF271P, AIPL1, DNPEP, TMCO1, COX17, ORC3, CNNM4, ZNF385A, TOM1L2, RHOT1, NPR2, BAZ2B
